Organism: Xenopus laevis
Source: Alliance of Genome Resources disease annotations
Evidence codes: IEA electronic annotation

Associated genes (2):
- znf469.L (zinc finger protein 469 L homeolog): implicated via orthology, IEA based on ZNF469 (Hsa)
- znf469.S (zinc finger protein 469 S homeolog): implicated via orthology, IEA based on ZNF469 (Hsa)

Disease: brittle cornea syndrome 1
An Ehlers-Danlos syndrome that is characterized by blue sclerae, corneal rupture after minor trauma, keratoconus or keratoglobus, hyperelasticity of the skin, and hypermobility of the joints and has material basis in homozygous mutation in the ZNF469 gene on chromosome 16q24.
Identifier: DOID:14775
Synonyms: BCS1; CORNEAL FRAGILITY KERATOGLOBUS, BLUE SCLERAE AND JOINT HYPERMOBILITY; Corneal fragility, keratoglobus, blue sclerae, joint hyperextensibility; dysgenesis mesodermalis corneae et sclerae; EDS6B; Ehlers-Danlos syndrome 6B
Parent terms: is a autosomal recessive disease; is a Brittle Cornea Syndrome
